Human rhinovirus A75 2A (P2-A)
Homo sapiens, Enrichr library Virus-Host PPI P-HIPSTer 2020

Set type: human proteins that interact, or are predicted to interact, with a virus or viral protein
Resource: http://phipster.org/

Genes (12):
YWHAE, STAT1, SRC, YWHAZ, YWHAB, YWHAH, STAT3, YWHAQ, ARHGEF4, GRB2, SFN, YWHAG
